Adrenomyeloneuropathy
Homo sapiens, Enrichr library Rare Diseases AutoRIF ARCHS4 Predictions

Set type: genes associated with a disease
Resource: https://amp.pharm.mssm.edu/geneshot/

Genes (200):
METRNL, CEBPB, CD4, SLCO2B1, SRC, PPIF, ZC3H12A, RAB20, SIGLEC1, SBNO2, ALDH4A1, RASSF4, GNS, OSGIN1, MAPKAPK2, CD163, ANAPC2, CHMP4B, NFKB2, SPI1, NFKBIE, C1QA, SQOR, TNIP1, TMEM63B,
SLC43A2, ARHGAP31, ITPK1, MMP9, TNFAIP2, PSAP, PDXK, TRAF1, RPS6KA1, OGFR, MVP, TICAM1, NPC2, C3AR1, TMEM127, TMEM259, CTSA, EFHD2, GNAI2, EHD1, CAPG, CH507-9B2.1, AP5Z1, PILRA, DPP7,
CTSH, IRF5, UNC93B1, CXCL16, SLC49A3, LILRB2, NUCB1, MAP3K11, CLPTM1, LGMN, DNM2, ACSL1, INF2, GM2A, NPL, PIM3, FTL, PKD2L1, RXRA, TNFRSF14, SLC2A6, CD40, CCRL2, SECTM1, ANXA11,
CCR1, ANPEP, TNS3, SLC38A10, TRIM25, FLVCR2, CTSZ, ARHGEF2, ABHD12, PRKCD, BCL3, CREG1, FOLR2, TNFRSF1A, RALGDS, ARL8A, ABCD1, TCIRG1, LILRB4, POR, GRINA, ARHGEF11, TNFRSF1B, EMILIN2, PNPLA6,
TPP1, RAB5C, GPR84, CCR5, STK40, CTSD, SIGLEC9, NR1H3, RAB35, CTSL, ACP5, CYBA, GRN, TYMP, PFKFB3, APOE, FCGRT, GNB2, SLC66A2, LHFPL2, CSF1R, TFE3, STAB1, CMKLR1, AP5B1,
MSC, XXBAC-BPG116M5.17, RAPGEF1, CD68, MINK1, PLEKHO2, FURIN, LGALS9, ZNF710, GAA, ARAP1, MGAT1, SIRPA, LAMP1, TMBIM1, SLC15A3, CTSB, GAK, SPHK1, IFNGR2, ACP2, DHX58, PC, PLEKHM2, RAB7B,
USF2, SLC36A1, INSIG1, APOC1, AMPD3, FUCA1, CD14, RNASE1, GRAMD1A, ARHGEF10L, MYO9B, TOM1, IFI30, LAP3, TYROBP, EPHX1, PLD3, AGPAT3, IL13RA1, TPCN1, CYP27A1, C1QC, ICAM1, HCK, FTH1,
PLAUR, AP1B1, KCNQ1, RELB, ACADVL, MMP19, MAN2B1, OSCAR, LILRB5, RNF19B, APH1A, SELENOP, SLC8B1, SPSB1, IL1RN, HEXB, NAGLU, CTDSP1, PIK3R5, VSIG4, WDR81, CLCN7, NINJ1, PARP10, SDF4
